Fetomaternal alloimmune thrombocytopenia 1
Homo sapiens, Rat Genome Database disease ontology annotations

A fetomaternal alloimmune thrombocytopenia caused by the destruction of platelets in the fetus or newborn by maternal IgG antibodies to paternally-inherited variants in platelet glycoprotein IIIa (ITGB3) on chromosome 17q21.

Identifier: DOID:9009373
Synonyms: FMAIT1
Parent terms: is a Neonatal Alloimmune Thrombocytopenia
Evidence codes: IAGP association of genotype and phenotype

Genes annotated directly (1):
- ITGB3 (integrin subunit beta 3): IAGP from ClinVar; IAGP from OMIM
